Set: C2H2- zinc finger protein family
Species: Homo sapiens
Database: Harmonizome dataset InterPro Predicted Protein Domain Annotations
Link: https://www.ebi.ac.uk/interpro/entry/IPR027775
Set type: protein domain
Association: protein-protein domain associations by sequence similarity to domain signatures
Measurement: association by computational motif search

Genes (28):
- ZNF496 (zinc finger protein 496)
- ZNF770 (zinc finger protein 770)
- ZNF641 (zinc finger protein 641)
- ZSCAN5A (zinc finger and SCAN domain containing 5A)
- ZNF446 (zinc finger protein 446)
- ZNF444 (zinc finger protein 444)
- ZNF18 (zinc finger protein 18)
- ZSCAN29 (zinc finger and SCAN domain containing 29)
- ZNF576 (zinc finger protein 576)
- REST (RE1 silencing transcription factor)
- ZSCAN5B (zinc finger and SCAN domain containing 5B)
- SCAND1 (SCAN domain containing 1)
- PEG3 (paternally expressed 3)
- ZSCAN32 (zinc finger and SCAN domain containing 32)
- ZSCAN1 (zinc finger and SCAN domain containing 1)
- OVOL2 (ovo like zinc finger 2)
- ZNF174 (zinc finger protein 174)
- ZNF518A (zinc finger protein 518A)
- ZNF518B (zinc finger protein 518B)
- ZKSCAN2 (zinc finger with KRAB and SCAN domains 2)
- OVOL1 (ovo like transcriptional repressor 1)
- ZSCAN18 (zinc finger and SCAN domain containing 18)
- ZNF274 (zinc finger protein 274)
- PLAG1 (PLAG1 zinc finger)
- ZNF202 (zinc finger protein 202)
- ZBTB35 (zinc finger and BTB domain containing 35)
- PLAGL1 (PLAG1 like zinc finger 1)
- PLAGL2 (PLAG1 like zinc finger 2)
